Organism: Saccharomyces cerevisiae
Source: Enrichr library PPI Hub Proteins
Set type: proteins that physically interact with the named protein or belong to its complex
Resource: http://amp.pharm.mssm.edu/X2K

Genes (123):
ACT1, ADH1, ALD6, ASN1, BMH1, CDC19, CDC60, CYC1, DPS1, DSK2, DSN1, ECM29, EFT1, ENO1, ENO2, ERB1, ERG20, FBA1, FPR1, GLN1, HAT2, HEF3, HSC82, HSP82, KAP123,
KAR2, KIP3, KRS1, LEU1, LYS20, LYS21, MDH1, MGT1, NAN1, NAS6, OLA1, PAB1, PDC1, PDC5, PGK1, PMA1, PRE1, PRE10, PRE2, PRE3, PRE4, PRE5, PRE6, PRE7, PRE8,
PRE9, PRP40, PSF2, PUP1, PUP2, PUP3, RAD16, RAD23, RPC40, RPL13A, RPL13B, RPL16B, RPL40A, RPL5, RPN1, RPN10, RPN11, RPN12, RPN13, RPN2, RPN3, RPN5, RPN6, RPN7, RPN8,
RPN9, RPS0A, RPS11A, RPS17A, RPS2, RPS24A, RPS27A, RPS4A, RPS7A, RPT1, RPT2, RPT3, RPT4, RPT5, RPT6, RSP5, SAH1, SAM1, SCL1, SEC53, SEM1, SEN15, SER1, SIS1, SLT2,
SPT2, SSA1, SSA2, SSA3, SSA4, SSB1, SSB2, SSE1, SSM4, TAL1, TDH1, TEF1, TEF4, THS1, TIF1, TSA1, UBP6, URN1, UTP9, VAS1, YCK1, YEF3, YHB1

Gene list: GND1
